GO term: negative regulation of type I interferon production
Species: Macaca mulatta
Database: Gene Ontology annotations
Description: Any process that stops, prevents, or reduces the frequency, rate, or extent of type I interferon production. Type I interferons include the interferon-alpha, beta, delta, episilon, zeta, kappa, tau, and omega gene families.
Identifier: GO:0032480
Synonyms: down regulation of type I interferon production; down-regulation of type I interferon production; downregulation of type I interferon production; negative regulation of type I IFN production
Parent terms: is a negative regulation of cytokine production; is a regulation of type I interferon production
Regulates: negatively regulates type I interferon production
Child terms with annotated genes: negative regulation of interferon-alpha production (2); negative regulation of interferon-beta production (10)
Aspect: biological process
Evidence codes: IBA biological aspect of ancestor; IEA electronic annotation

Genes annotated directly (2):
- GPATCH3 (G-patch domain containing 3): involved in, IBA; IEA
- ILRUN (inflammation and lipid regulator with UBA-like and NBR1-like domains): involved in, IEA; IBA

Genes annotated directly: involved in, IEA (21):
- ATG12 (autophagy related 12)
- ATG5 (autophagy related 5)
- CTPS1 (CTP synthase 1)
- CUL3 (cullin 3)
- DHX58 (DExH-box helicase 58)
- GBP7 (guanylate binding protein 7)
- HAVCR2 (hepatitis A virus cellular receptor 2)
- IFT54 (intraflagellar transport 54)
- IRF2 (interferon regulatory factor 2)
- KAT8 (lysine acetyltransferase 8)
- MPHOSPH8 (M-phase phosphoprotein 8)
- NPLOC4 (NPL4 homolog, ubiquitin recognition factor)
- PPHLN1 (periphilin 1)
- PTPN11 (protein tyrosine phosphatase non-receptor type 11)
- RBX1 (ring-box 1)
- RNF125 (ring finger protein 125)
- SIGLEC1 (sialic acid binding Ig like lectin 1)
- TASOR2 (transcription activation suppressor family member 2)
- TRIM27 (tripartite motif containing 27)
- UFD1 (ubiquitin recognition factor in ER associated degradation 1)
- XAF1 (XIAP associated factor 1)

Further genes annotated to more specific terms (10):
- PPM1B (protein phosphatase, Mg2+/Mn2+ dependent 1B)
- CACTIN (cactin, spliceosome C complex subunit)
- YY1 (YY1 transcription factor)
- PYCARD (PYD and CARD domain containing)
- LILRB1 (leukocyte immunoglobulin like receptor B1)
- TRAIP (TRAF interacting protein)
- PTPRS (protein tyrosine phosphatase receptor type S)
- REL (REL proto-oncogene, NF-kB subunit)
- MORC3 (MORC family CW-type zinc finger 3)
- RELB (RELB proto-oncogene, NF-kB subunit)
